GO term: prenyltransferase activity
Species: Candida dubliniensis CD36
Database: Gene Ontology annotations
Description: Catalysis of the transfer of a prenyl group from one compound (donor) to another (acceptor).
Identifier: GO:0004659
Parent terms: is a transferase activity, transferring alkyl or aryl (other than methyl) groups
Child terms with annotated genes: protein prenyltransferase activity (5); protoheme IX farnesyltransferase activity (1); prenyl diphosphate synthase activity (3)
Aspect: molecular function
Evidence codes: IEA electronic annotation

Genes annotated directly (1):
- CD36_35410 (4-hydroxybenzoate octaprenyltransferase): enables, IEA

Further genes annotated to more specific terms (9):
BET2 BET4 CD36_25670 CD36_51890 CDC43 ERG20 ERG9 RAM1 RAM2
